# increased exploration in new environment

Organism: Mus musculus
Source: Mouse Genome Informatics, Mammalian Phenotype annotations of single-gene genotypes

greater amount of time spent investigating new location

Genes whose perturbation gives this phenotype (147):
- Serpina3i (serine (or cysteine) peptidase inhibitor, clade A, member 3I): Serpina3i<em1(IMPC)J>/Serpina3i<em1(IMPC)J>
- Vldlr (very low density lipoprotein receptor): Vldlr<em1(IMPC)Mbp>/Vldlr<em1(IMPC)Mbp>
- Lrrtm1 (leucine rich repeat transmembrane neuronal 1): Lrrtm1<em1(IMPC)Mbp>/Lrrtm1<em1(IMPC)Mbp>
- Iqsec2 (IQ motif and Sec7 domain 2): Iqsec2<em1Csbg>/Iqsec2<+> PMID:31439632
- Kmo (kynurenine 3-monooxygenase): Kmo<tm1a(KOMP)Wtsi>/Kmo<tm1a(KOMP)Wtsi> PMID:27754481
- Satb1 (special AT-rich sequence binding protein 1): Satb1<tm1b(EUCOMM)Hmgu>/Satb1<+>
- Csnk1g1 (casein kinase 1, gamma 1): Csnk1g1<em1(IMPC)J>/Csnk1g1<em1(IMPC)J>
- Ppp4r2 (protein phosphatase 4, regulatory subunit 2): Ppp4r2<tm2b(EUCOMM)Hmgu>/Ppp4r2<+>
- Map6 (microtubule-associated protein 6): Map6<tm1Job>/Map6<+> PMID:23002183; Map6<tm1Job>/Map6<tm1Job> PMID:23002183
- Kcna6 (potassium voltage-gated channel, shaker-related, subfamily, member 6): Kcna6<em1(IMPC)J>/Kcna6<em1(IMPC)J>
- Ophn1 (oligophrenin 1): Ophn1<tm1Bill>/Y PMID:17728457
- Htr5a (5-hydroxytryptamine (serotonin) receptor 5A): Htr5a<tm1Rhn>/Htr5a<tm1Rhn> PMID:10197537
- Pla2g6 (phospholipase A2, group VI): Pla2g6<tm1Turk>/Pla2g6<tm1Turk> PMID:18202189
- Adora1 (adenosine A1 receptor): Adora1<tm1b(KOMP)Wtsi>/Adora1<tm1b(KOMP)Wtsi>
- Il21r (interleukin 21 receptor): Il21r<em1(IMPC)Mbp>/Il21r<em1(IMPC)Mbp>
- AU040320 (expressed sequence AU040320): AU040320<em1(IMPC)J>/AU040320<em1(IMPC)J>
- Gabra1 (gamma-aminobutyric acid type A receptor subunit alpha 1): Gabra1<tm4Geh>/Gabra1<tm4Geh> PMID:16807363
- Rimklb (ribosomal modification protein rimK-like family member B): Rimklb<tm1.1(KOMP)Vlcg>/Rimklb<tm1.1(KOMP)Vlcg>
- Tmod2 (tropomodulin 2): Tmod2<tm1b(KOMP)Wtsi>/Tmod2<tm1b(KOMP)Wtsi>
- Ap4e1 (adaptor-related protein complex AP-4, epsilon 1): Ap4e1<tm1b(KOMP)Wtsi>/Ap4e1<tm1b(KOMP)Wtsi>
- Prss2 (serine protease 2): Prss2<tm1.1(KOMP)Vlcg>/Prss2<tm1.1(KOMP)Vlcg>
- Fam120a (family with sequence similarity 120, member A): Fam120a<em1(IMPC)J>/Fam120a<em1(IMPC)J>
- Slc5a5 (solute carrier family 5 (sodium iodide symporter), member 5): Slc5a5<tm1b(KOMP)Wtsi>/Slc5a5<tm1b(KOMP)Wtsi>
- Ppp1r9b (protein phosphatase 1, regulatory subunit 9B): Ppp1r9b<tm1.1(KOMP)Vlcg>/Ppp1r9b<tm1.1(KOMP)Vlcg>
- Wdup: Wdup/?
- Pkd2l2 (polycystic kidney disease 2-like 2): Pkd2l2<tm1Dgen>/Pkd2l2<tm1Dgen>
- Vgf (VGF nerve growth factor inducible): Vgf<em1(IMPC)H>/Vgf<em1(IMPC)H>
- Focad (focadhesin): Focad<em1(IMPC)Bay>/Focad<+>
- Tanc2 (tetratricopeptide repeat, ankyrin repeat and coiled-coil containing 2): Tanc2<em1(IMPC)Hmgu>/Tanc2<em1(IMPC)Hmgu>
- Rab11fip4 (RAB11 family interacting protein 4 (class II)): Rab11fip4<em1(IMPC)J>/Rab11fip4<em1(IMPC)J>
- Tmem67 (transmembrane protein 67): Tmem67<em1(IMPC)J>/Tmem67<+>
- Atp10a (ATPase, class V, type 10A): Atp10a<em1(IMPC)Tcp>/Atp10a<em1(IMPC)Tcp>
- Foxe3 (forkhead box E3): Foxe3<em1(IMPC)Mbp>/Foxe3<em1(IMPC)Mbp>
- Npas3 (neuronal PAS domain protein 3): Npas3<tm1Ewb>/Npas3<tm1Ewb> PMID:16190882
- Prrt1 (proline-rich transmembrane protein 1): Prrt1<tm1(KOMP)Vlcg>/Prrt1<tm1(KOMP)Vlcg> PMID:29490264
- Sh3kbp1 (SH3-domain kinase binding protein 1): Sh3kbp1<tm1Ivdi>/Sh3kbp1<tm1Ivdi> PMID:20551902
- Frmd3 (FERM domain containing 3): Frmd3<em1(IMPC)J>/Frmd3<em1(IMPC)J>
- Zfp503 (zinc finger protein 503): Zfp503<em1(IMPC)Mbp>/Zfp503<+>
- C7 (complement component 7): C7<em1(IMPC)J>/C7<em1(IMPC)J>
- Exoc1 (exocyst complex component 1): Exoc1<em1(IMPC)Mbp>/Exoc1<+>
- Eif2a (eukaryotic translation initiation factor 2A): Eif2a<em1(IMPC)Mbp>/Eif2a<em1(IMPC)Mbp>
- P2rx5 (purinergic receptor P2X, ligand-gated ion channel, 5): P2rx5<tm1Lex>/P2rx5<tm1Lex>
- Dbn1 (drebrin 1): Dbn1<tm1b(KOMP)Wtsi>/Dbn1<+>
- Erc2 (ELKS/RAB6-interacting/CAST family member 2): Erc2<tm1.1Sud>/Erc2<tm1.1Sud> PMID:19874790
- Dytn (dystrotelin): Dytn<em1(IMPC)J>/Dytn<em1(IMPC)J>
- Neurod2 (neurogenic differentiation 2): Neurod2<em1(IMPC)Hmgu>/Neurod2<+>; Neurod2<em1(IMPC)Hmgu>/Neurod2<em1(IMPC)Hmgu>
- Slc1a1 (solute carrier family 1 (neuronal/epithelial high affinity glutamate transporter, system Xag), member 1): Slc1a1<tm1b(KOMP)Wtsi>/Slc1a1<tm1b(KOMP)Wtsi>
- Tbc1d30 (TBC1 domain family, member 30): Tbc1d30<em1(IMPC)J>/Tbc1d30<em1(IMPC)J>
- Cnr1 (cannabinoid receptor 1): Cnr1<tm1Map>/Cnr1<tm1Map> PMID:9888857
- Tmem14a (transmembrane protein 14A): Tmem14a<tm2b(KOMP)Wtsi>/Tmem14a<+>
- Tbx22 (T-box 22): Tbx22<tm1.1(KOMP)Vlcg>/Tbx22<tm1.1(KOMP)Vlcg>
- Drd3 (dopamine receptor D3): Drd3<tm1Stl>/Drd3<tm1Stl> PMID:9354330; Drd3<tm1Dac>/Drd3<tm1Dac> PMID:8700864; Drd3<tm1Dac>/Drd3<+> PMID:8700864
- Kcnj6 (potassium inwardly-rectifying channel, subfamily J, member 6): Kcnj6<em1(IMPC)H>/Kcnj6<em1(IMPC)H>
- Epb41l1 (erythrocyte membrane protein band 4.1 like 1): Epb41l1<tm1b(EUCOMM)Wtsi>/Epb41l1<tm1b(EUCOMM)Wtsi>
- Snx14 (sorting nexin 14): Snx14<em1(IMPC)H>/Snx14<+>
- Slc6a3 (solute carrier family 6 (neurotransmitter transporter, dopamine), member 3): Slc6a3<tm2Mca>/Slc6a3<tm2Mca> PMID:11172062; Slc6a3<tm1Mca>/Slc6a3<tm1Mca> PMID:11320258
- Gria1 (glutamate receptor, ionotropic, AMPA1 (alpha 1)): Gria1<tm1Rsp>/Gria1<tm1Rsp> PMID:15344919; Gria1<tm1Rsp>/Gria1<tm1Rsp> PMID:20699120
- Abca2 (ATP-binding cassette, sub-family A member 2): Abca2<em1(IMPC)J>/Abca2<em1(IMPC)J>
- Kif3b (kinesin family member 3B): Kif3b<tm1Noh>/Kif3b<+> PMID:31746486
- Apoe (apolipoprotein E): Apoe<tm2(APOE*3)Mae>/Apoe<tm2(APOE*3)Mae> PMID:18572260
- Ipo7 (importin 7): Ipo7<em1(IMPC)Mbp>/Ipo7<+>
- Zmym2 (zinc finger, MYM-type 2): Zmym2<em1(IMPC)J>/Zmym2<+>
- Adra1b (adrenergic receptor, alpha 1b): Adra1b<tm1Cta>/Adra1b<tm1Cta> PMID:11222061
- Tmem240 (transmembrane protein 240): Tmem240<em1(IMPC)Ccpcz>/Tmem240<em1(IMPC)Ccpcz>
- Mon1a (MON1 homolog A, secretory traffciking associated): Mon1a<em1(IMPC)J>/Mon1a<em1(IMPC)J>
- Lrit3 (leucine-rich repeat, immunoglobulin-like and transmembrane domains 3): Lrit3<em1(IMPC)Mbp>/Lrit3<em1(IMPC)Mbp>
- Gpr153 (G protein-coupled receptor 153): Gpr153<em1(IMPC)J>/Gpr153<em1(IMPC)J>
- Ddx24 (DEAD box helicase 24): Ddx24<em1(IMPC)Mbp>/Ddx24<+>
- Fosb (Fos B proto-oncogene, AP-1 transcription factor subunit): Fosb<tm1.1Yun>/Fosb<tm1.1Yun> PMID:21679928; Fosb<tm1.1Yun>/Fosb<+> PMID:21679928; Fosb<tm2.1Yun>/Fosb<tm2.1Yun> PMID:21679928
- Tppp (tubulin polymerization promoting protein): Tppp<tm1.1(KOMP)Vlcg>/Tppp<tm1.1(KOMP)Vlcg>
- Arx (aristaless related homeobox): Arx<tm5Kki>/Y PMID:28602636; Arx<tm4Kki>/Y PMID:28602636
- Htt (huntingtin): Htt<tm3Szi>/Htt<tm3Szi> PMID:16403806; Htt<tm3Szi>/Htt<+> PMID:16403806
- Cyp4b1 (cytochrome P450, family 4, subfamily b, polypeptide 1): Cyp4b1<tm1b(KOMP)Wtsi>/Cyp4b1<tm1b(KOMP)Wtsi>
- Eif4a2 (eukaryotic translation initiation factor 4A2): Eif4a2<em1(IMPC)J>/Eif4a2<em1(IMPC)J>
- Stxbp1 (syntaxin binding protein 1): Stxbp1<tm1b(EUCOMM)Hmgu>/Stxbp1<+>
- S100a1 (S100 calcium binding protein A1): S100a1<Gt(OST28275)Lex>/S100a1<Gt(OST28275)Lex> PMID:17045663
- Lcorl (ligand dependent nuclear receptor corepressor-like): Lcorl<em1(IMPC)J>/Lcorl<em1(IMPC)J>
- Fmr1 (fragile X messenger ribonucleoprotein 1): Fmr1<tm1Cgr>/Fmr1<tm1Cgr> PMID:8033209; Fmr1<tm1Cgr>/Y PMID:8033209; Fmr1<tm1Rbd>/Y PMID:20011099; 2 more
- Gtpbp2 (GTP binding protein 2): Gtpbp2<tm1b(KOMP)Mbp>/Gtpbp2<tm1b(KOMP)Mbp>
- Zfp280c (zinc finger protein 280C): Zfp280c<em1(IMPC)Hmgu>/Zfp280c<em1(IMPC)Hmgu>
- Cdkal1 (CDK5 regulatory subunit associated protein 1-like 1): Cdkal1<tm2b(EUCOMM)Wtsi>/Cdkal1<tm2b(EUCOMM)Wtsi>
- Lsamp (limbic system-associated membrane protein): Lsamp<tm1Afpi>/Lsamp<tm1Afpi> PMID:18199495
- Nlgn3 (neuroligin 3): Nlgn3<tm1Bros>/Nlgn3<tm1Bros> PMID:19243448
- Tspan7 (tetraspanin 7): Tspan7<em1(IMPC)J>/Y
- Actr5 (ARP5 actin-related protein 5): Actr5<tm2b(EUCOMM)Wtsi>/Actr5<+>
- Igsf9b (immunoglobulin superfamily, member 9B): Igsf9b<em1(IMPC)J>/Igsf9b<em1(IMPC)J>
- Grin1 (glutamate receptor, ionotropic, NMDA1 (zeta 1)): Grin1<Rgsc174>/Grin1<+> PMID:20345915
- Klhl1 (kelch-like 1): Klhl1<em1(IMPC)Ccpcz>/Klhl1<em1(IMPC)Ccpcz>
- Itsn2 (intersectin 2): Itsn2<tm1.1(KOMP)Vlcg>/Itsn2<tm1.1(KOMP)Vlcg>
- Cdh18 (cadherin 18): Cdh18<em1(IMPC)J>/Cdh18<em1(IMPC)J>
- Pigk (phosphatidylinositol glycan anchor biosynthesis, class K): Pigk<em1(IMPC)Bay>/Pigk<+>
- Opalin (oligodendrocytic myelin paranodal and inner loop protein): Opalin<tm1Tfr>/Opalin<tm1Tfr> PMID:27855200
- Abhd13 (abhydrolase domain containing 13): Abhd13<em1(IMPC)Mbp>/Abhd13<em1(IMPC)Mbp>
- Gatad2b (GATA zinc finger domain containing 2B): Gatad2b<tm1a(EUCOMM)Hmgu>/Gatad2b<+> PMID:38238293
- Hdgfl3 (HDGF like 3): Hdgfl3<em1(IMPC)Tcp>/Hdgfl3<em1(IMPC)Tcp>
- Ykt6 (YKT6 v-SNARE homolog (S. cerevisiae)): Ykt6<em1(IMPC)J>/Ykt6<+>
- Nrg3 (neuregulin 3): Nrg3<tm1.1Plet>/Nrg3<tm1.1Plet> PMID:27606322
- Cacna1b (calcium channel, voltage-dependent, N type, alpha 1B subunit): Cacna1b<tm1b(KOMP)Wtsi>/Cacna1b<tm1b(KOMP)Wtsi>
- Mylip (myosin regulatory light chain interacting protein): Mylip<tm1.1(KOMP)Vlcg>/Mylip<tm1.1(KOMP)Vlcg>
- Wdr45 (WD repeat domain 45): Wdr45<em1(IMPC)J>/Wdr45<em1(IMPC)J>
- Cacng8 (calcium channel, voltage-dependent, gamma subunit 8): Cacng8<tm1Ran>/Cacng8<tm1Ran> PMID:34099816; Cacng8<tm1Ran>/Cacng8<+> PMID:34099816
- Slc6a7 (solute carrier family 6 (neurotransmitter transporter, L-proline), member 7): Slc6a7<em1(IMPC)J>/Slc6a7<em1(IMPC)J>
- Cacna1g (calcium channel, voltage-dependent, T type, alpha 1G subunit): Cacna1g<em1(IMPC)Mbp>/Cacna1g<em1(IMPC)Mbp>
- Eya3 (EYA transcriptional coactivator and phosphatase 3): Eya3<Gt(W096D02)Wrst>/Eya3<Gt(W096D02)Wrst> PMID:19102749
- Srbd1 (S1 RNA binding domain 1): Srbd1<em1(IMPC)J>/Srbd1<+>
- Drd1 (dopamine receptor D1): Drd1<tm1Stl>/Drd1<tm1Stl> PMID:8001143
- Cntnap2 (contactin associated protein-like 2): Cntnap2<em1(IMPC)H>/Cntnap2<em1(IMPC)H>
- St8sia2 (ST8 alpha-N-acetyl-neuraminide alpha-2,8-sialyltransferase 2): St8sia2<tm1Jxm>/St8sia2<tm1Jxm> PMID:15140899
- Atp1a3 (ATPase, Na+/K+ transporting, alpha 3 polypeptide): Atp1a3<tm1b(EUCOMM)Hmgu>/Atp1a3<+>
- Rhoq (ras homolog family member Q): Rhoq<em1(IMPC)Mbp>/Rhoq<em1(IMPC)Mbp>
- Slc25a1 (solute carrier family 25 (mitochondrial carrier, citrate transporter), member 1): Slc25a1<tm1b(EUCOMM)Wtsi>/Slc25a1<+>
- Slitrk2 (SLIT and NTRK-like family, member 2): Slitrk2<em1(IMPC)Mbp>/Slitrk2<em1(IMPC)Mbp>; Slitrk2<em1(IMPC)Mbp>/Y
- Cox4i1 (cytochrome c oxidase subunit 4I1): Cox4i1<tm1.1(KOMP)Vlcg>/Cox4i1<+>
- Shisa7 (shisa family member 7): Shisa7<em1(IMPC)J>/Shisa7<em1(IMPC)J>
- Cnksr2 (connector enhancer of kinase suppressor of Ras 2): Cnksr2<em1(IMPC)J>/Cnksr2<em1(IMPC)J>
- Pde4b (phosphodiesterase 4B, cAMP specific): Pde4b<enu1H>/Pde4b<enu1H> PMID:26272049
- Hnrnpc (heterogeneous nuclear ribonucleoprotein C): Hnrnpc<tm1b(EUCOMM)Hmgu>/Hnrnpc<+>
- Gabrb2 (gamma-aminobutyric acid type A receptor subunit beta 2): Gabrb2<tm1Twr>/Gabrb2<tm1Twr> PMID:11331371
- Kcnc1 (potassium voltage gated channel, Shaw-related subfamily, member 1): Kcnc1<em4(IMPC)H>/Kcnc1<em4(IMPC)H>
- Pfn2 (profilin 2): Pfn2<tm1Wit>/Pfn2<tm1Wit> PMID:17541406
- Stx16 (syntaxin 16): Stx16<tm1b(KOMP)Wtsi>/Stx16<tm1b(KOMP)Wtsi>
- Depdc1a (DEP domain containing 1a): Depdc1a<em1(IMPC)J>/Depdc1a<em1(IMPC)J>
- Ephb2 (Eph receptor B2): Ephb2<em1(IMPC)Mbp>/Ephb2<em1(IMPC)Mbp>
- Ephb1 (Eph receptor B1): Ephb1<em1(IMPC)Mbp>/Ephb1<em1(IMPC)Mbp>
- Cnih2 (cornichon family AMPA receptor auxiliary protein 2): Cnih2<tm1b(KOMP)Wtsi>/Cnih2<tm1b(KOMP)Wtsi>
- Disc1 (disrupted in schizophrenia 1): Disc1<Rgsc1390>/Disc1<Rgsc1390> PMID:17481393
- Ptchd1 (patched domain containing 1): Ptchd1<tm1b(KOMP)IcsOrl>/Y; Ptchd1<tm1b(KOMP)IcsOrl>/Ptchd1<tm1b(KOMP)IcsOrl>
- Adcyap1 (adenylate cyclase activating polypeptide 1): Adcyap1<tm1Aba>/Adcyap1<tm1Aba> PMID:11687615
- Sipa1l1 (signal-induced proliferation-associated 1 like 1): Sipa1l1<tm1.1(KOMP)Vlcg>/Sipa1l1<tm1.1(KOMP)Vlcg>
- Haao (3-hydroxyanthranilate 3,4-dioxygenase): Haao<tm1a(KOMP)Wtsi>/Haao<tm1a(KOMP)Wtsi> PMID:27754481
- Pde1b (phosphodiesterase 1B, Ca2+-calmodulin dependent): Pde1b<tm1Cvv>/Pde1b<tm1Cvv> PMID:12077213
- Ankle2 (ankyrin repeat and LEM domain containing 2): Ankle2<em1(IMPC)Bay>/Ankle2<+>
- Garem2 (GRB2 associated regulator of MAPK1 subtype 2): Garem2<tm1.2Hkon>/Garem2<tm1.2Hkon> PMID:31718706
- Plxna4 (plexin A4): Plxna4<em1(IMPC)Mbp>/Plxna4<em1(IMPC)Mbp>
- Gpr88 (G-protein coupled receptor 88): Gpr88<tm1.1(cre/GFP)Rpa>/Gpr88<tm1.1(cre/GFP)Rpa> PMID:23064379; Gpr88<tm1.2Ics>/Gpr88<tm1.2Ics> PMID:26188600
- Arih1 (ariadne RBR E3 ubiquitin protein ligase 1): Arih1<em1(IMPC)Tcp>/Arih1<+>
- Kcnb1 (potassium voltage gated channel, Shab-related subfamily, member 1): Kcnb1<tm1b(EUCOMM)Hmgu>/Kcnb1<tm1b(EUCOMM)Hmgu>
- Trim66 (tripartite motif-containing 66): Trim66<tm1a(EUCOMM)Wtsi>/Trim66<tm1a(EUCOMM)Wtsi>
- Atp9a (ATPase, class II, type 9A): Atp9a<tm1b(EUCOMM)Hmgu>/Atp9a<tm1b(EUCOMM)Hmgu>
- Kcnq3 (potassium voltage-gated channel, subfamily Q, member 3): Kcnq3<em1(IMPC)H>/Kcnq3<em1(IMPC)H>
- Calm1 (calmodulin 1): Calm1<em1Gkim>/Calm1<em1Gkim> PMID:30322141
- Ptprf (protein tyrosine phosphatase receptor type F): Ptprf<tm1Wjh>/Ptprf<tm1Wjh> PMID:15302123
- Ckb (creatine kinase, brain): Ckb<tm1Bew>/Ckb<tm1Bew> PMID:12059977
- Chrna4 (cholinergic receptor, nicotinic, alpha polypeptide 4): Chrna4<tm1Lst>/Chrna4<+> PMID:11226318
- Clock (clock circadian regulator): Clock<m1Jt>/Clock<+> PMID:12882315; Clock<m1Jt>/Clock<m1Jt> PMID:12882315
- Zhx3 (zinc fingers and homeoboxes 3): Zhx3<tm1.1(KOMP)Vlcg>/Zhx3<tm1.1(KOMP)Vlcg>
- Ppfia3 (protein tyrosine phosphatase, receptor type, f polypeptide (PTPRF), interacting protein (liprin), alpha 3): Ppfia3<em1(IMPC)J>/Ppfia3<em1(IMPC)J>

Identifier: MP:0001415
Parent terms: is a abnormal exploration in a new environment
